Organism: Rattus norvegicus
Source: Rat Genome Database, Mammalian Phenotype annotations

Genes whose perturbation gives this phenotype (1):
- Ghsr (growth hormone secretagogue receptor): PMID:29453460

Phenotype: increased brown adipose tissue amount
increased amount of the thermogenic form of adipose tissue that is composed of brown adipocytes
Identifier: MP:0000005
Synonyms: increased BAT amount
Parent terms: is a abnormal brown adipose tissue amount
